GO term: homoaconitate hydratase activity
Species: Aspergillus nidulans FGSC A4
Database: Gene Ontology annotations
Description: Catalysis of the reaction: (-)-homoisocitrate = cis-homoaconitate + H2O.
Identifier: GO:0004409
Parent terms: is a hydro-lyase activity
Aspect: molecular function
Evidence codes: EXP inferred from experiment; IEA electronic annotation

Genes annotated directly (1):
- lysF (homoaconitase LysF): enables, EXP PMID:9268014; IEA
